Organism: Homo sapiens
Source: Rat Genome Database disease ontology annotations
Evidence codes: EXP inferred from experiment; IAGP association of genotype and phenotype

Genes annotated directly (1):
- MYD88 (MYD88 innate immune signal transduction adaptor): EXP from CTD; IAGP from ClinVar; IAGP from OMIM; 3 more

Disease: Immunodeficiency 68
An autosomal recessive primary immunodeficiency characterized by severe systemic and invasive bacterial infections beginning in infancy or early childhood. (OMIM)
Identifier: DOID:9001436
Synonyms: MYD88D; MYD88 deficiency; PYOGENIC BACTERIAL INFECTIONS DUE TO MYD88 DEFICIENCY; Recurrent Pyogenic Bacterial Infections Due To MYD88 Deficiency
Parent terms: is a bacterial infectious disease; is a primary immunodeficiency disease
